# delayed onset of UV-damage excision repair

Organism: Schizosaccharomyces pombe
Source: PomBase single-locus phenotype annotations

A cellular process phenotype observed in the vegetative growth phase of the life cycle in which UV-damage excision repair begins later than normal. UV-damage excision repair is a DNA repair process that is initiated by an endonuclease that introduces a single-strand incision immediately 5' of a UV-induced damage site, and that acts on both cyclobutane pyrimidine dimers (CPDs) and pyrimidine-pyrimidone 6-4 photoproducts (6-4PPs).

Genes whose perturbation gives this phenotype (1):
- cut2 (securin cut2): cut2-EA2 (amino_acid_mutation, Not assayed or wild type, cell growth assay) PMID:15329725

Identifier: FYPO:0005428
Synonyms: delayed onset of UV-damage excision repair during vegetative growth; delayed UV-damage excision repair
Parent terms: is a abnormal DNA repair during vegetative growth
